microRNA set: monocarboxylic acid transmembrane transporter activity (GO:0008028)
Species: Homo sapiens
Database: miEAA, GO Annotations indirect mature

microRNAs (413):
hsa-miR-4423-3p hsa-miR-4446-5p hsa-miR-4519 hsa-miR-6079 hsa-miR-4438 hsa-miR-6769b-3p hsa-miR-190a-3p hsa-miR-4723-3p hsa-miR-545-3p hsa-let-7f-5p hsa-miR-623 hsa-miR-30c-2-3p hsa-miR-590-3p hsa-miR-6814-5p hsa-miR-938 hsa-miR-605-5p hsa-miR-6799-5p hsa-miR-377-5p hsa-miR-661 hsa-miR-5194 hsa-miR-4427 hsa-miR-655-5p hsa-miR-383-3p hsa-miR-6783-3p hsa-miR-570-3p
hsa-let-7c-5p hsa-miR-506-3p hsa-miR-7977 hsa-miR-3680-3p hsa-miR-508-5p hsa-miR-3121-3p hsa-miR-3650 hsa-miR-5006-3p hsa-miR-504-3p hsa-miR-2114-5p hsa-miR-6780b-3p hsa-miR-4727-5p hsa-miR-3148 hsa-miR-6792-5p hsa-miR-5089-5p hsa-miR-4500 hsa-miR-4650-3p hsa-miR-548az-3p hsa-miR-4478 hsa-miR-7849-3p hsa-miR-4284 hsa-miR-324-3p hsa-miR-4324 hsa-miR-3152-3p hsa-miR-7850-5p
hsa-miR-1202 hsa-miR-485-5p hsa-miR-140-3p hsa-miR-624-3p hsa-miR-4649-5p hsa-miR-4495 hsa-miR-548v hsa-miR-23b-3p hsa-miR-4768-3p hsa-miR-149-3p hsa-miR-500b-3p hsa-miR-6884-5p hsa-miR-6832-5p hsa-miR-4712-3p hsa-miR-4423-5p hsa-miR-3194-3p hsa-miR-3614-5p hsa-miR-7162-3p hsa-miR-122-5p hsa-miR-6728-5p hsa-miR-4729 hsa-miR-744-3p hsa-miR-27a-3p hsa-miR-98-3p hsa-miR-6890-3p
hsa-miR-3942-3p hsa-miR-548ah-3p hsa-miR-539-5p hsa-miR-4755-3p hsa-miR-548j-3p hsa-miR-4294 hsa-miR-4721 hsa-miR-6883-5p hsa-miR-431-5p hsa-let-7b-3p hsa-miR-6779-5p hsa-miR-4252 hsa-miR-593-3p hsa-miR-6502-3p hsa-miR-3117-5p hsa-miR-376a-3p hsa-miR-200a-5p hsa-miR-513a-5p hsa-miR-4643 hsa-miR-20a-3p hsa-miR-6872-3p hsa-miR-8076 hsa-miR-3120-3p hsa-miR-8060 hsa-miR-129-5p
hsa-miR-548p hsa-miR-6773-3p hsa-miR-4524b-5p hsa-miR-376a-5p hsa-miR-211-5p hsa-miR-3151-3p hsa-miR-5582-5p hsa-miR-6835-3p hsa-miR-335-5p hsa-miR-3135b hsa-miR-873-3p hsa-miR-204-5p hsa-let-7i-5p hsa-miR-509-5p hsa-miR-20b-3p hsa-miR-3606-5p hsa-miR-3529-5p hsa-miR-6856-3p hsa-miR-3688-3p hsa-miR-30b-3p hsa-miR-548ae-3p hsa-miR-548a-3p hsa-miR-499b-5p hsa-miR-5571-5p hsa-miR-192-5p
hsa-miR-153-3p hsa-miR-6785-5p hsa-let-7a-3p hsa-miR-4764-5p hsa-miR-3202 hsa-miR-6849-3p hsa-miR-16-5p hsa-miR-4451 hsa-miR-506-5p hsa-miR-4282 hsa-miR-4709-5p hsa-miR-1267 hsa-miR-1273h-3p hsa-miR-4524a-5p hsa-miR-4276 hsa-miR-1914-3p hsa-miR-4493 hsa-miR-5681a hsa-miR-4740-3p hsa-miR-484 hsa-miR-6852-5p hsa-miR-199a-5p hsa-miR-215-3p hsa-miR-488-3p hsa-miR-340-5p
hsa-miR-6832-3p hsa-miR-1972 hsa-miR-4430 hsa-miR-548x-3p hsa-miR-887-5p hsa-miR-4719 hsa-miR-3119 hsa-miR-516b-3p hsa-miR-548aj-3p hsa-let-7g-5p hsa-miR-5684 hsa-miR-563 hsa-miR-6780a-3p hsa-miR-6886-3p hsa-miR-26b-5p hsa-miR-4722-3p hsa-miR-21-5p hsa-miR-3910 hsa-miR-380-5p hsa-miR-4428 hsa-miR-6805-3p hsa-let-7d-5p hsa-miR-5698 hsa-miR-8055 hsa-miR-4687-5p
hsa-miR-3689c hsa-miR-98-5p hsa-miR-1226-5p hsa-miR-6881-3p hsa-miR-106b-5p hsa-miR-3616-3p hsa-miR-4522 hsa-miR-1825 hsa-miR-548m hsa-miR-759 hsa-miR-5190 hsa-miR-936 hsa-miR-6727-3p hsa-miR-1343-3p hsa-miR-4771 hsa-let-7e-5p hsa-miR-3674 hsa-miR-1913 hsa-miR-6824-5p hsa-miR-5100 hsa-miR-4422 hsa-miR-3158-5p hsa-miR-300 hsa-miR-4728-5p hsa-miR-552-5p
hsa-miR-6761-5p hsa-miR-520g-3p hsa-miR-30c-1-3p hsa-let-7b-5p hsa-miR-3190-5p hsa-miR-4780 hsa-miR-5001-3p hsa-miR-7111-3p hsa-miR-33a-5p hsa-miR-509-3-5p hsa-miR-3929 hsa-miR-4717-3p hsa-miR-548b-3p hsa-miR-197-3p hsa-miR-5003-3p hsa-miR-3681-3p hsa-miR-4748 hsa-miR-5588-3p hsa-miR-5690 hsa-miR-7160-3p hsa-miR-643 hsa-miR-4455 hsa-miR-29a-3p hsa-miR-381-3p hsa-miR-6511a-3p
hsa-miR-665 hsa-miR-378a-5p hsa-miR-3936 hsa-miR-20a-5p hsa-miR-4793-3p hsa-miR-450b-3p hsa-miR-367-5p hsa-miR-3672 hsa-miR-3124-3p hsa-miR-29b-3p hsa-miR-6863 hsa-miR-615-3p hsa-miR-186-3p hsa-miR-6720-3p hsa-miR-891b hsa-miR-942-3p hsa-miR-6722-5p hsa-miR-3147 hsa-miR-6886-5p hsa-miR-145-5p hsa-miR-1277-5p hsa-miR-4418 hsa-miR-425-5p hsa-miR-5006-5p hsa-miR-520h
hsa-miR-6783-5p hsa-miR-6815-3p hsa-miR-3689a-3p hsa-miR-3663-3p hsa-miR-6866-3p hsa-miR-6501-5p hsa-miR-6511b-3p hsa-miR-1304-3p hsa-miR-6804-5p hsa-miR-18a-3p hsa-miR-3677-5p hsa-let-7a-5p hsa-miR-924 hsa-miR-30a-3p hsa-miR-4722-5p hsa-miR-6124 hsa-miR-188-5p hsa-miR-374a-5p hsa-miR-4763-5p hsa-miR-519d-3p hsa-miR-939-3p hsa-miR-6893-5p hsa-miR-124-3p hsa-miR-5580-3p hsa-miR-30e-3p
hsa-miR-7162-5p hsa-miR-6083 hsa-miR-376a-2-5p hsa-miR-6504-3p hsa-miR-3652 hsa-miR-640 hsa-miR-3156-5p hsa-miR-128-3p hsa-miR-329-5p hsa-miR-7154-5p hsa-miR-656-3p hsa-miR-4464 hsa-miR-302c-5p hsa-miR-5011-5p hsa-miR-766-3p hsa-miR-374b-5p hsa-miR-6512-3p hsa-miR-5691 hsa-miR-320a-3p hsa-miR-31-3p hsa-miR-5582-3p hsa-miR-5197-3p hsa-miR-3689b-3p hsa-miR-548am-3p hsa-miR-421
hsa-miR-4511 hsa-miR-3658 hsa-miR-93-5p hsa-miR-4798-3p hsa-miR-4710 hsa-miR-6780a-5p hsa-miR-6730-5p hsa-miR-153-5p hsa-miR-5693 hsa-miR-4733-5p hsa-miR-3714 hsa-miR-374b-3p hsa-miR-6864-3p hsa-miR-2115-5p hsa-let-7f-1-3p hsa-miR-6074 hsa-miR-1281 hsa-miR-27b-3p hsa-miR-6747-3p hsa-miR-200b-5p hsa-miR-1229-3p hsa-miR-4274 hsa-miR-29c-3p hsa-miR-6738-5p hsa-miR-548ad-3p
hsa-miR-3972 hsa-miR-940 hsa-miR-1236-3p hsa-miR-7106-5p hsa-miR-5589-3p hsa-miR-30d-3p hsa-miR-3925-3p hsa-miR-6808-5p hsa-miR-6746-3p hsa-miR-4649-3p hsa-miR-33b-5p hsa-miR-3074-5p hsa-miR-7151-3p hsa-miR-6499-3p hsa-miR-6729-5p hsa-miR-143-5p hsa-miR-3135a hsa-miR-4533 hsa-miR-1-3p hsa-miR-6807-5p hsa-miR-892c-5p hsa-miR-194-5p hsa-miR-8069 hsa-miR-585-5p hsa-miR-3183
hsa-miR-4486 hsa-miR-379-5p hsa-miR-1827 hsa-miR-6513-5p hsa-miR-1294 hsa-miR-7703 hsa-miR-4537 hsa-miR-5195-3p hsa-miR-7160-5p hsa-miR-6738-3p hsa-miR-548aq-3p hsa-miR-199b-5p hsa-miR-33a-3p hsa-miR-890 hsa-miR-202-3p hsa-miR-3675-3p hsa-miR-3166 hsa-miR-24-3p hsa-miR-191-5p hsa-miR-6086 hsa-miR-4503 hsa-miR-1250-3p hsa-miR-7109-3p hsa-miR-3684 hsa-miR-548e-3p
hsa-miR-6742-3p hsa-miR-215-5p hsa-miR-4777-3p hsa-miR-342-3p hsa-miR-877-3p hsa-miR-582-3p hsa-miR-125b-5p hsa-miR-6758-3p hsa-miR-1276 hsa-miR-548ar-3p hsa-miR-4772-3p hsa-miR-4305 hsa-miR-6720-5p hsa-miR-516a-3p hsa-miR-17-5p hsa-miR-4307 hsa-miR-576-5p hsa-miR-1273h-5p hsa-miR-3978 hsa-miR-3926 hsa-miR-4666a-3p hsa-miR-8485 hsa-miR-4425 hsa-miR-4458 hsa-miR-5002-5p
hsa-miR-769-3p hsa-miR-496 hsa-miR-6788-5p hsa-miR-6879-3p hsa-miR-302a-5p hsa-miR-603 hsa-miR-548f-3p hsa-miR-3149 hsa-miR-4724-5p hsa-miR-216a-3p hsa-miR-20b-5p hsa-miR-6825-5p hsa-miR-548s
